PMC8979909-13353 2022 690 MOESM1 ESM.xlsx-ESR1 Targets-Genes ESR1
Homo sapiens, Enrichr library Rummagene transcription factors

Study: PMC8979909
Set type: gene sets mined from supplementary tables of open-access papers
Resource: https://rummagene.com/

Genes (1543):
TBCA GGA1 DAPK2 NOTCH1 IL27 CRIP2 MGP KLF15 CST6 CP ORC6 TEAD2 ZNF3 TNNI2 SYDE2 HDAC7 TPCN1 IQCN ARHGAP35 POGK TMEM178A KRT18 RPL12 MLPH MCEE
SCP2 CILP ZBTB47 RANBP10 LYSMD1 LHCGR TRIM2 TTC4 TMEM61 PDZK1P1 BCAP31 NT5C2 SLC26A1 SEPTIN8 CKB ZNF605 FABP3 COL12A1 ORMDL3 SLC25A24 DNMBP PPP4R1 NCMAP KCNA2 FKBP10
RAB5C SLC25A25 PNMT NR4A3 HMGXB3 PRPS1 ABCD1 LMX1B ZIC2 LDB3 VPS9D1 FBXL3 PLEKHA8 GSE1 SCGB2A1 CHPT1 NUCB1 SYT5 MT1X PTPRO ICOSLG ABCA3 EQTN LDLRAD3 RAB18
ZFYVE28 SHMT1 SNX19 RASEF ARL14 SYT8 MLLT6 RNH1 PDE7A DKKL1 LPCAT3 CDK17 ACKR2 BAD G0S2 ANKRD40CL MDM2 MYO10 JUND MAST2 AHNAK2 VPS35 CCL15 CCN2 RNF157
YPEL2 ADARB1 ARFGEF2 MTMR4 RAD54L NOC4L RERG MID1 JAZF1 NRDE2 NMRAL1 TUBA8 E4F1 CANT1 VWA2 IL6ST KLHDC8A GNAS LGI1 SLC29A1 MAP3K12 PCYT1A LOX ST8SIA4 APPL1
BANP BOLA1 KRTAP4-5 RND3 ANXA2P2 IGFN1 TTC33 KLC1 SPON1 GSK3A TRAF7 NBR1 GCHFR SFN SEH1L ISYNA1 ACVR1C TNC NEK6 DHCR24 PCYT2 MYLIP KLHDC7A TBC1D1 RHOV
PGAP4 DTD2 EPN3 TPRA1 PLEKHH1 HSPB1 EIF2B5 PPM1M SLC33A2 PGLYRP2 UNC93A NEDD9 ENKUR SLC9A8 GPR153 LETM1 OR13C9 SGK3 WNK1 MIDEAS TRIM47 NRAP HES1 SLC46A2 DDIT4
ZCCHC7 CLDN4 POMT2 SLC25A30 MARCHF5 HES3 BNC2 CAND1 HAVCR2 KRTAP2-3 GSN SLC6A13 NCALD EHD4 DGAT1 TMPRSS4 CELF1 CTDSP1 BATF BTBD18 PNRC2 AGR2 WIPI1 UPF1 PMM2
PADI3 MIOS AZI2 HMBOX1 ETFDH LRTOMT TUBA1A CIAO2B KLF6 ASS1 GTF2IRD1 CYB561 PDLIM1 ECH1 GRHL3 TRIP10 SIRT5 CARD10 TMSB4X FGF22 LASP1 IP6K3 OLR1 DDX47 PISD
CCDC191 FTO HOMER2 FCGBP CDS1 IGFBP2 ZNF641 TARBP2 ANXA6 AAK1 RGL2 AKAP1 LCN8 COQ2 INPP5A ABHD11 SHTN1 GCLM KALRN GCOM1 CALCOCO1 SNAI1 NRP1 LRRC17 MPC1
TTC39B PRSS22 PERP MFGE8 PIM3 PLEC RHOC PSEN2 EFCAB14 TRMT2A MOB2 FAM25C PRR18 PDCD10 CLDN25 PRKCD UPK3B CDH2 ADHFE1 SLITRK4 HUS1 IL20 FUNDC2 PRR15L ARID3A
MMRN2 TTC3 ITGB2 MCF2L TCF7L1 TMEM120A SCNM1 B3GNT6 ABCC5 CLSTN3 BAIAP2L1 USP42 PNKD OR5AP2 DCUN1D5 DDO PIP RDH13 CASP7 ALS2CL PEDS1-UBE2V1 TMBIM6 PARP4 HR PPM1J
FAM81A DNAL4 MALSU1 CYP2B6 CDK5 NAALADL2 RANBP1 PPP1R14A OBP2B RFX4 ZNG1A CATSPER3 PKD2L2 PEMT ZBBX CAVIN2 DOP1A MSMO1 SYT17 SNTB1 DCUN1D3 LRRC15 YIPF1 KCNH8 PANK4
MYOG NRP2 ZNF22 SLC44A1 KRT13 TBKBP1 AMZ1 ARHGEF19 KRT73 VPS26C NOAZFP ENAH RAB40C SLC17A9 ZSCAN22 GYPE KAT2A JAK1 TRAK2 CRKL SPRY2 RAP2A TJP3 LAMA5 PHACTR1
BICD2 ME3 ZNF583 TNFSF15 PRDM10 COL9A2 ZNF281 ACBD5 CAPN2 SMG7 GNPNAT1 KLHL33 SULT1A2 FKBP14 MAFA FADD ZBTB7B GGTLC1 ZNF251 TPBG EPCAM CLEC16A STC2 SSTR2 CTSD
QPRT MCTS2 HHIP WWP1 SLC22A5 FBLN1 MEOX1 NUBP2 SHARPIN LARGE2 LRATD2 FGF19 AAMP PI16 MARVELD2 YRDC PDZK1 ADAMTSL5 UBE2I PMAIP1 TYW2 INPP5F CCDC33 GSTZ1 SLC34A2
MANEAL YY1AP1 GGT1 MYL6 HSPB9 DOK7 RBBP8NL ZNF366 MTDH GIPC1 ITSN2 MACC1 ADGRG1 IQCE BTG4 ABCG1 MAP6D1 LRFN3 NAT14 FBXO4 TMEM121B WWC2 HSD17B4 TNS3 CCDC146
FUT8 NUMA1 SKA1 MED4 ARHGAP32 TFF1 UBE2D1 CYP51A1 SNX9 ZBTB41 ELP3 CA12 SCGB2A2 ITPK1 BNC1 ENO1 CLASP2 LYRM9 SYNE4 MOB1A GUCA2A MAU2 STK25 GOLGA4 ETNK2
WDR87 TMEM11 WTIP NMT1 SLC4A2 PHF12 NEURL3 BSG SERBP1 MPST METAP1D SH3BGR TRMT1L GYPA RASA3 PEDS1 EVI5 PBLD SMPD3 ZMYND11 DAP3 ACAD8 TAS1R3 C1QTNF6 GLCCI1
SGCA BMS1 ART4 PPP2R1A CCDC88C PPP1R12C NRCAM DHX8 H3-5 KCNJ5 RGS4 IL15 ZNF598 DACT2 QSOX2 KCNIP4 EEA1 SLC7A5 PRDX6 OVOL2 SACK1B ZBTB48 ACTN1 DNAJA2 NIPAL3
ATF1 FBXO48 GGT6 TMEM186 CDC14A GNB4 RNF19A NRARP FBXW11 MALL ATG4D NDC1 FZD5 GTF2F1 DDX23 ARHGEF37 TPD52L2 PTGR2 IKBKG LRSAM1 MYB ECI1 ZNG1F NAA15 BLVRB
ZNF146 MUC1 ERBB2 UGT2B7 PORCN ABAT ARL3 CYFIP2 NCCRP1 E2F2 SPC24 APBA2 ARPC1B BAZ2B KLRC4 KRTAP10-1 NDST1 BCR EDN2 UTP3 GRINA INTS9 KDM4B DOK2 SUMO3
NUDT14 CSTB STAU1 MEF2A TIPARP CYP1A1 GPT MYOT RGS10 BIRC5 C1QL1 TGFA PCBD2 AHNAK TBX6 KCNC4 GGT2P CEBPE PABPC1 ELANE SLIT3 GABARAP BOP1 GAA ZNF629
SH3RF2 TST MICAL2 CDH1 ARHGAP23 PA2G4 DUSP6 CLCF1 AGPS CITED2 DNAJC5B INTS5 KBTBD4 RFESD IL17RB PLEKHG3 LAMC1 SRD5A3 KRTAP10-10 CIC OR2F2 TINAGL1 RPRM CCND1 FLCN
RNF224 CDH18 GUCA2B FBP1 KRTAP10-12 SLC49A3 GAMT SULT1A1 RAVER1 KRT8 STKLD1 FOXN1 ZNF607 USP36 MXD3 GDF1 TMEM147 TCFL5 MCM8 KRTAP10-3 TRPC4AP SKIL ALKBH4 S100A11 SLC25A10
ABCA12 SNCG OCA2 TMPRSS13 CSDE1 BRD3 GYPC HOGA1 OLFML2A TNFRSF12A ANGPTL4 TOMM40 NFKBIA SLC10A3 AP3M1 MFSD12 FBXL19 SLC25A42 UGT2B17 TNNC1 TASOR2 SIK1 ZBTB5 LONRF2 EMC8
MIER1 GDPD1 CLDN16 PLXNB2 MICOS10-NBL1 NOXA1 RDX ZNF513 TPM1 ZNF280D OLIG1 MUC2 KCTD20 MPHOSPH10 KLF10 AFAP1 PLEKHA8P1 CENPT LRRC58 USP40 COPS7B VIPR1 CUEDC1 DSTN RGS8
PLD1 CRTC1 WARS1 LCA5L FAM86B1 ZNG1E CERS1 PRUNE1 MAT2A BICC1 PUM1 LUC7L SPTBN4 MICOS10 ANKRD12 SULT1C2 WDR26 EEF2K NAT8 H3-3A HEBP2 SYNJ2 ALDH3B2 CHURC1-FNTB USPL1
VPS33A KRTAP10-2 MS4A15 NDUFV2 SLCO4A1 GAL3ST2 URB1 SLC25A1 CCL23 ZNF436 SYNGR4 GPSM1 MAMSTR ACSF3 SPNS1 EIF4B CBLC ENTPD8 PIGP CPT1B H1-10 FAM227B GLI3 VPS11 STX19
EPS8L2 CLPSL2 NR1I3 CD82 CTDP1 ARID5A THYN1 BLNK ZNF346 MLXIPL TCIRG1 CXCL17 TSNAXIP1 SNX14 KLF9 CCL28 KCTD15 PRCC PPRC1 PHF13 CISD3 BBOF1 OBP2A TNFAIP1 FAM25A
CRPPA HPN HYCC1 B4GALT5 ZGPAT GATC TMEM205 PDZD4 MIEN1 EIF4E2 ESRP2 UBQLN4 HEATR6 FGF9 CDK18 SLFN5 SLPI LHX4 RALY ROBO1 PFDN2 FUNDC1 PTTG1IP LRRC52 ASB13
GPR83 RANGAP1 KLHL21 MYBPC2 ID1 CPXM1 CPM TPRG1 KRT4 EEF2KMT SYT12 FAHD1 SUGP1 NAIP GSPT1 ALDH3B1 SEMA3C CACHD1 AKAP8 FAM20C MNT ZBTB40 SUPT3H ANKRD1 KRTAP10-4
MYO18A CLP1 PLEKHH3 TMEM215 ABCB8 CFAP45 KRTAP2-2 CXXC5 DHRS3 RPL29 NPRL2 KRT23 SETD2 GDA ANKS6 DCBLD1 EEIG1 AOC3 KRTAP1-5 RANBP2 WDR89 C5AR2 MINDY1 METRNL MTG1
RRAS CHURC1 DIP2C ZFAT TLN2 DHFR PGPEP1 HBA1 PLS1 SFMBT1 KCNK6 RBBP7 COL14A1 PCM1 TPPP PXK SRI TNFRSF18 RABL6 UCKL1 COX4I1 S100A10 HMOX2 SLC25A36 FOXK1
TUBB2B FLNA RANBP17 ENGASE LZTS3 SLC47A2 RHOBTB3 KRTAP1-4 ZNF532 PPP4C TRPM7 NT5DC3 VWA3B ERI3 LAMB3 GPRC5C CFD GYPB DBR1 SLC6A12 SF3B2 MISP KMT2D KLK13 TPM3
KRTAP10-5 GBP5 PKP2 KLF13 JPH2 ATP8B2 CYTH3 CASTOR1 SLC7A1 HSD17B1 CDCA7 FSTL3 RAPGEF3 CDCA3 CAP2 ERN1 CNOT11 BCL6 DCAF10 GPKOW COX7C WNT10A ZMAT3 CABIN1 ZC2HC1C
PTPRF PABPC3 RBM6 TP53INP2 CHST15 MSMB HSF1 MAP3K8 AP2M1 PDF ERRFI1 PDE6B IFT20 GPR108 ENTPD5 GPR137 PLCB1 LCN12 CDCA7L TBX2 DNAI4 PLEKHA2 CATIP GAL3ST3 TP53I11
CSRP3 TNRC18 STX4 PTP4A2 TBXA2R LY6E KRTAP10-9 NTHL1 EDN1 CAPN8 XPO7 GALNT7 VPS37C PDCD6IP POLR2M SLC4A7 COLEC12 HAUS8 TYMP ZSWIM6 HSPB8 PRKACA RPLP2 BRI3BP PKM
EPS8L1 TSR3 BOC HOXB4 RTKN AFF1 AK3 GCNT2 CAPN10 MCRIP2 SGO1 SLC39A10 LRP6 FAM25G RFX2 TLL2 PTK6 FBXL16 PNPLA2 KRT80 FRRS1 TINF2 CYB561D2 RALGPS2 FKBP4
PPP1R13L GGTLC3 KIF21A TFAP2C RPL8 ENG ZNF579 SP1 GPT2 GGT3P PKP1 SFXN2 CCDC74A ZFP28 UBE2O RCOR3 NEGR1 CTBP2 APRT ZBTB7A CNDP2 MAPK13 RPS20 PLEKHJ1 CMPK1
TACSTD2 QSOX1 IKZF2 EMC10 GSTP1 LMCD1 ZC3H15 MS4A7 VPS37D MRPL24 SCNN1A FREM2 ZG16B DHFR2 PLIN5 MAD2L1BP DHRSX ZNF341 KAT6B STPG1 RASGEF1B NOMO2 RDM1 B3GNT3 DERL1
NECTIN2 ANXA2 TAGLN2 IL19 NBL1 BCAS1 SLC45A4 SLC37A3 MFSD2A LRRC31 DDX51 RIGI GNPTG GREB1 MYL6B ADGRF1 RPS6KL1 WDR59 PPL ZNG1B TEX19 NRIP1 GAS6 NYX CAPN9
PGS1 NTAN1 THBS1 SH2B3 OTUD1 HES2 TIMCC CAPN15 ALDH18A1 LRRC8B PCDH1 RTF2 CD9 CLTB ANKRD2 TXNRD1 ACOT9 REEP4 BTBD19 CRYAA GATB PHGR1 PLAC1 QTRT2 CCN5
RBL2 MIGA1 ABHD16B NAP1L4 TFE3 FAM3B ELF3 MAN2C1 ZNF185 CCDC57 ITGB8 PMEPA1 SEMA3B POU2F3 TIMM13 MYO9B KCTD11 LRG1 GCNT1 CELSR1 FMN1 ZNF644 AQP5 MRPS26 TMED4
TRIAP1 KLRC2 PLEKHA1 NOMO1 BHLHE40 PRSS27 NIT1 MAP2K7 LARP4 TCAP PTMA SPTBN5 KCNJ1 ZNF878 LRRC10B AMOTL2 CALM2 POLI ANXA11 SLC25A45 TRAPPC2L NOP14 AANAT GEMIN7 CEP135
CASP5 KRTAP10-6 KRTAP1-3 BCL3 EHBP1L1 LTBR JDP2 EVI2A LYPLAL1 SERPINA1 FEM1A TTC39C DCAF6 RARRES2 PHACTR4 EMP1 TLR6 PTPN13 SERTAD2 CCDC34 UBE2F AARS2 ACP6 BMF KRTAP4-11
SULT1A3 ZBTB37 ST6GALNAC2 HAGH PATJ DDX3X LPIN2 LARS2 TMEM143 ARRB1 SULT2B1 APLF LTBP3 WFDC2 KCNF1 ALPP GTPBP2 NFKB1 UBE2R2 PIKFYVE CES2 CRTC2 GCN1 BTBD17 YDJC
ARRDC1 PLA2G6 MTSS2 ACER2 NPAS4 TOR2A ZNF474 KANK2 RSPH4A NIPSNAP2 SPSB3 SHC1 EHD1 TRAPPC3 MPC2 ZNF786 RHOD CCDC74B PLCE1 SEC14L1 CYP1B1 CCNO POLR1G TSC2 USP5
WDR25 PLA1A VPS13D ANKRD40 TMEM140 KBTBD7 MAT1A P2RX7 CRYGC CLDND1 SDK2 GPRIN1 ADAMTS8 PRKAG2 SPATA13 SPPL2A DMRT2 STRADB OLFML3 CENPV GASK1A UGT2B28 GGTLC2 UBE3D NCOA4
NOTUM UGT2B10 PXT1 NSUN3 IFT81 SLC35F6 E2F8 ECSIT C1QTNF3 ANXA3 ZNRF1 RGL3 MS4A8 NNT CD46 SRMS CLUH NHLRC4 TRIM14 SF3A2 AKNA NDUFS3 CETN3 MN1 SEC31A
RPL18A B3GALNT2 STARD8 TECPR1 KCTD18 KRTAP3-1 ANXA9 WDR62 HOXB7 LPAR1 NECAB3 RNF144B SLC7A6 RIPK4 ARHGAP40 OPHN1 TLE1 CGN ADCY10 KRTAP4-3 TIAM2 SSR3 SERPINI1 NRG4 LOXL4
GRHL1 SCAMP4 GNMT HIVEP2 MUC5B TPD52L1 EPHB2 TULP2 TJP1 CMTM2 TRIM38 RAD23B ARHGEF38 INTS10 CASP4 MAF1 PLEKHD1 STRBP POLRMT PGR LPIN1 NWD1 NDUFC1 SLC43A2 AGR3
CHRNE VCAN SURF4 PRL ULK4 ITGB6 TANK CIB4 SYNDIG1 AHDC1 RALGAPA2 IL1R2 GBE1 IER3 KCNE3 ALPG ALDH3A2 GAPDH TMEM37 APOA1 CPA4 EPC2 RNF223 GALNS ST3GAL2
GNB1L STAT5B NOMO3 LDB1 GPR39 KEAP1 CKS1B TDRD9 GAS2L1 LYRM1 STXBP2 RBMS3 TAX1BP1 UGT2B15 GADD45GIP1 ID4 CYP2R1 C8orf44-SGK3 DDAH1 CHMP4BP1 ESD ELOVL2 BCAP29 TBL1XR1 MAPK9
CLN8 PALMD PXMP4 PTGR1 GSC2 AKR1D1 TOMT XYLB ZNF787 TNS2 SUSD2 NUTF2 CCDC159 ZNF335 P4HA2 CADPS2 ASB1 IFRD1 KCNK15 MED13L RARA FAT2 SWT1 DIAPH3 DRC10
RPGRIP1L KRTAP2-4 PPT1 EYA4 SGMS2 LCN2 PARL CEP63 MYZAP UNC13D HUWE1 ITPR1 TRMT6 DUSP23 NADSYN1 IPPK KRTAP2-1 RAB26 ZNF276 RHOF FOXS1 FAM86B2 LITAF NAT8B UGT2B11
CHD9 MCAT SPATA2 DCLK2 UBP1 ST8SIA6 PARVA HCN2 UGT2B4 MT2A CABLES2 RSPH14 GRK4 ALDH3A1 FFAR4 DECR1 EIF3A SLC11A2 FNTB DTWD1 HNRNPH3 MIEF2 ATP13A2 KCNQ5 ATP10A
ARHGAP45 PWWP2B NAB2 KRTAP1-1 SPATA2L MB USP31 LAMTOR2 NBN VEPH1 DDAH2 CPEB3 UNK SEPTIN9 NXNL2 FGF18 TMEM184A NPR3 AIFM2 LRWD1 TSSC4 MIB2 SRSF3 KCTD6 ANTKMT
HOXB5 ROBO3 SACK1E B3GALT4 GARIN5A ZNF592 SCRIB CDK12 NUDT3 KRTAP10-11 ADK HOXC10 BFSP1 ARFGEF1 PRR35 PLS3 PERM1 TDRD5 HBA2 SERPINA6 IL24 PDCL3 CHMP4B TMEM150A IVL
TSPAN14 PGAP3 SIPA1L3 SETD6 ALPI FUT4 NR2F6 TMEM144 MYOF NAA38 NUAK1 EXO5 DSN1 PLAT DCAKD SIDT2 EBAG9 IFRD2 BCAM KRTAP3-3 ZNG1C LMBR1 CIPC CHDH SCD
THNSL1 GON4L MTHFD1L ANXA1 PHF23 KRTAP10-8 USP2 SLC47A1 ANAPC13 CSRNP2 SPIRE2 AGPAT2 IER5L ARFRP1 SULT1A4 PRSS37 ZFAND4 ATP1A1 RAPGEF5 PIPOX ZKSCAN2 SLC38A9 ATG16L1 PTGDS HOXA7
LSM14A D2HGDH TXNIP SPIB SSPN NEFH ADAT3 SRCAP LATS1 SIAH2 CYB5D1 FBXO34 SCAF1 CKS2 TBC1D30 ARFGEF3 ESPN CD55
